Organism: Homo sapiens
Source: Harmonizome dataset TargetScan Predicted Nonconserved microRNA Targets
Set type: microRNA
Association: target gene-microRNA associations predicted using nonconserved miRNA seed sequences
Measurement: association by computational motif search

Genes (393):
TMC5, MRPL30, TCP10L2, NMUR2, EXOG, FUT4, C9orf40, UQCRQ, ZNF100, ALKAL1, ARMCX5, SPDL1, ALS2CL, BAIAP3, ALPP, STAT5B, SP100, OCSTAMP, GORAB, LYG1, AFF1, OSGIN2, RNF168, PABIR2, DAPK2,
STRIP2, C8orf58, MYC, SNX20, PRR9, SRFBP1, AKR1C2, EFHC1, SLC17A6, AGO4, FBXL22, FOXL2NB, SH3KBP1, CIBAR1, GPATCH2, GRIN2C, CXCL13, DARS1, HEY1, CENPL, CYLC2, GJB2, PBK, ZNF417, LRP5L,
CCDC8, PKDCC, LIAT1, TYW1, SDHAF2, ZNF555, GNAL, ZNF587, PTPN11, PTPRJ, ADAMTSL5, TYW1B, SYTL2, ACER3, TNFSF14, VPS37A, MAP10, XRCC5, WNT3A, P3H2, RAD1, RBFA, RRP7A, ANK2, TRMT10B,
CDC14A, SLC66A1LP, FNDC7, ZNF474, TFB1M, SHOX, SUN2, HMOX1, FXYD3, PACRGL, ZNF813, LRRC41, ZNF134, TMEM38B, PLEKHA3, CHP1, KDM4C, L2HGDH, NIPAL4, VSTM4, CLEC17A, DSTN, TRAPPC3, RFT1, EHMT1,
LYPD3, MRPL43, CLIP3, PLPP6, TGM4, RUNDC3B, PPM1H, GPR132, NAV3, SEPTIN14, SIK1, DNER, CRY2, TSSK1B, SCNN1G, KCNA6, TTLL5, PUDP, CD300E, TSNAX, PLA2G3, YME1L1, NAALAD2, SATB1, GLT1D1,
KRT32, CD5, ALS2, PSD2, GPATCH4, GABPA, TMEM35A, KIF17, LRRTM4, SLC35F6, NUCB1, CACNA1E, DCUN1D4, RAP2B, OLFML2A, KCTD12, SPIN4, TAGAP, LRFN3, ALOX15B, RILP, VPS4A, PUS10, SCN4A, ACBD3,
CNOT4, CD96, TMBIM6, INSR, PLEKHG2, PEX12, ZNF431, CYP11B1, KLK10, LCMT2, GLO1, MDM2, CAVIN4, IRX5, SART1, L3MBTL2, SPICE1, SH3RF3, SLC12A4, MACIR, CRIM1, DIO3, TIAL1, KLF16, SEC61A2,
CHM, CCDC170, WDTC1, GNRHR, CENPN, CCNG1, GPR85, UBR7, KCNH5, TXNDC8, ANKRD20A3P, ZNF814, BBX, TAT, POGLUT3, FAN1, UGP2, SALL2, ELN, DCTD, PDSS2, GPI, ARTN, EGF, ZNF670,
ZNF345, C1orf52, ITM2B, ARHGAP10, RHOQ, DOCK5, SLC10A7, UHRF1, NPC1L1, STUM, KAT2B, ELAPOR1, RRAS, ZBTB5, RGS6, CCN2, ABLIM3, GTF2H5, ATM, PIGS, CDC42EP4, CMTM4, CEP83, UCP3, POU2AF2,
THSD7B, ZNF746, ZNF282, PAFAH2, TGDS, KHK, PAQR5, CD2AP, SC5D, TMSB15B, ETV3, SMU1, GOPC, G6PC2, KRIT1, PPHLN1, GJB6, ZC3H13, ZNF830, MBOAT7, CCL23, TTBK2, CCSER2, CFAP161, SH3GLB1,
ZKSCAN1, TOMM20, PPP1R1B, TMPO, CSTF3, SORCS1, NR2E1, CD274, CCDC167, IGHMBP2, DHDDS, PSMA5, FAM216B, CWF19L1, MGAT4B, EPB41L2, ASXL2, PTGS1, GLDC, CPSF2, CACNA1D, GPX8, CDIPT, EPHA4, CR2,
PCGF3, SIGLEC11, CCDC144NL, UNKL, CLIC5, TBC1D24, CKS1B, UBE2D4, GPATCH2L, SEZ6L, OPN5, CASQ1, TRMT13, RMND5B, CDS1, NR4A3, LIN7C, PPIL6, KIAA1328, HARS1, SPRYD4, GASK1B, KCNA2, DOCK8-AS1, ZCCHC3,
PTGFR, CACNB2, UBR1, INPP5J, OR2H1, ANKRD42, MUC20, ANKRD44, LCE1A, CPT1A, LEP, ROCK2, GNAI1, RHBDL1, HOXD8, ASPH, TMEM132E-DT, P2RY13, STAP1, GNB5, CRELD1, CAPRIN2, APMAP, FAM114A1, ARL17A,
RABIF, IFT56, ADAM17, KCNQ1, ZFYVE27, MRPL19, MGME1, ARHGAP44, SLC7A6OS, PLXNC1, GSTM1, WDR55, RASD2, CDKN1A, TRIM38, PNLIPRP3, LOC100506422, ZMYM2, TIE1, MAGI3, UVRAG, ADH1B, PANK1, SAA2, FBXO47,
PRAG1, MGAT5B, SH2D4B, JOSD2, AGGF1, SACK1H, JAML, TIMM50, KLHL32, PRMT5, TMEM154, SNRNP48, GSTM2, NBPF3, REXO1L1P, LARP4B, NAA30, ZFP3, LRRC8D, SUDS3, GNA12, XPNPEP3, SLITRK6, SULF1, GJC2,
TUSC3, TTC22, RSAD2, EDEM1, MAPK1IP1L, ACAD8, ABCB10, PAX3, PPP6C, GPC1, UTP20, SLC6A15, ZNF439, RAB38, VPS52, CEP126, PLEKHO2, FAHD1

Gene list: hsa-miR-1304
microRNA 1304. microRNAs (miRNAs) are short (20-24 nt) non-coding RNAs that are involved in post-transcriptional regulation of gene expression in multicellular organisms by affecting both the stability and translation of mRNAs. miRNAs are transcribed by RNA polymerase II as part of capped and polyadenylated primary transcripts (pri-miRNAs) that can be either protein-coding or non-coding. The primary transcript is cleaved by the Drosha ribonuclease III enzyme to produce an approximately 70-nt stem-loop precursor miRNA (pre-miRNA), which is further cleaved by the cytoplasmic Dicer ribonuclease to generate the mature miRNA and antisense miRNA star (miRNA*) products. The mature miRNA is incorporated into a RNA-induced silencing complex (RISC), which recognizes target mRNAs through imperfect base pairing with the miRNA and most commonly results in translational inhibition or destabilization of the target mRNA. The RefSeq represents the predicted microRNA stem-loop. [provided by RefSeq, Sep 2009] (NCBI Entrez Gene Database, 100302240)
Link: http://www.targetscan.org/cgi-bin/targetscan/vert_70/targetscan.cgi?mirg=hsa-miR-1304
